PMC7300007-41598 2020 66902 MOESM2 ESM.xlsx-HALLMARK MYC TARGETS V1 1-ID HALLMARK MYC TARGETS V1 Name MYC Targets Variant 1 MYC
Homo sapiens, Enrichr library Rummagene transcription factors

Study: PMC7300007
Set type: gene sets mined from supplementary tables of open-access papers
Resource: https://rummagene.com/

Genes (133):
RPS6, SET, PSMD1, POLD2, VBP1, PSMA2, RANBP1, SRSF1, PRPS2, EPRS1, SNRPA1, EIF3D, MCM5, MCM4, RPS3, HNRNPA2B1, EIF4A1, CNBP, SF3B3, PABPC1, RPLP0, SNRPG, RRM1, RPL34, NOLC1,
MCM6, HSP90AB3P, NOP56, EIF4E, PSMA7, CUL1, CCT5, RPLP0P6, TRIM28, SNRPD3, SRSF7, CCT4, EIF3B, HDAC2, CLNS1A, KPNB1, PRPF31, C1QBP, CCT2, SSB, HNRNPA1, DEK, MCM2, PPM1G, CBX3,
CCT7, HNRNPU, G3BP1, RPL22, RPL18, ERH, PSMD3, DDX18, POLE3, MRPL23, IARS1, PABPC4, ABCE1, RFC4, YWHAQ, NCBP2, NCBP1, RPS5, FAM120A, PSMC6, PSMA1, SYNCRIP, SRSF3, RUVBL2, RRP9,
SRPK1, UBE2E1, HNRNPR, RACK1, PA2G4, SERBP1, KPNA2, STARD7, KARS1, HPRT1, RPS2, HSPD1, FBL, BUB3, EIF1AX, SF3A1, PSMB2, U2AF1, EIF2S2, TARDBP, RPL14, EEF1B2, PWP1, EIF4G2, PSMD7,
CSTF2, IMPDH2, SETSIP, SNRPA, RAN, UBA2, XPO1, TRA2B, RAD23B, PSMA6, PSMA4, HSP90AB1, SNRPGP15, NCBP2L, TCP1, HNRNPA1L3, PABPC3, DDX21, NOP16, RPS10, EIF1AY, DUT, DHX15, GSPT1, HNRNPA1L2,
SNRPD2, SNRPD1, EIF2S1, MCM7, PCNA, XPOT, HSPE1, EIF3J
